Organism: Homo sapiens
Source: miEAA, NPInter precursor

microRNAs (3):
- hsa-mir-107
- hsa-mir-6838
- hsa-mir-206

microRNA set: HSPE1
